intention tremor
Homo sapiens, Harmonizome dataset HPO Gene-Disease Associations

A type of kinetic tremor that occurs during target directed movement is called intention tremor. That is, an oscillatory cerebellar ataxia that tends to be absent when the limbs are inactive and during the first part of voluntary movement but worsening as the movement continues and greater precision is required (e.g., in touching a target such as the patient's nose or a physician's finger). (Human Phenotype Ontology, HP_0002080)

Link: http://compbio.charite.de/hpoweb/showterm?id=HP:0002080
Set type: phenotype
Association: gene-phenotype associations by mapping disease genes to disease phenotypes
Measurement: association by data aggregation

Genes (22):
ABCB7 ABHD12 ATCAY ATP2B3 ELOVL4 FMR1 GJC2 GSS HYCC1 ITM2B ITPR1 KCNJ10 PLA2G6 PNPLA6 POLR3B PTEN SCARB2 SCP2 SPTBN2 TBP TGM6 VLDLR
